GO term: leukocyte proliferation
Species: Homo sapiens
Database: Gene Ontology annotations
Description: The expansion of a leukocyte population by cell division.
Identifier: GO:0070661
Parent terms: is a cell population proliferation
Child terms with annotated genes: osteoclast proliferation (1); mononuclear cell proliferation (44); monocyte proliferation (1); macrophage proliferation (7); mast cell proliferation (1)
Aspect: biological process
Evidence codes: IEA electronic annotation; ISS sequence or structural similarity

Genes annotated directly (2):
- F2RL1 (F2R like trypsin receptor 1): involved in, ISS; IEA
- BAP1 (BRCA1 associated deubiquitinase 1): involved in, IEA

Further genes annotated to more specific terms (54):
CSF1R, BTK, TNFRSF4, TNFRSF14, CD180, CD40, CX3CL1, FLT3, BCL2, MEF2C, GJA1, ICAM3, CD79A, IL10, HSPD1, GAPT, MS4A1, CR2, LILRB1, MSN, CLU, SLAMF1, KIT, ELF4, IL33,
CD40LG, CD19, PIK3CG, TNFSF18, CD209, LMBR1L, CD70, ACE, IL34, NPR3, IGHE, PTPRC, EMP2, LYN, EBI3, NFKBIZ, HELLS, TNFSF14, BTN3A1, IFNB1, CSF1, PCYT1A, DOCK8, VAV1, TREM2,
CTPS1, RASGRP1, SLC11A1, PPP3CB
